Organism: Xenopus laevis
Source: Alliance of Genome Resources disease annotations
Evidence codes: IEA electronic annotation

Associated genes (2):
- nfu1.L (NFU1 iron-sulfur cluster scaffold L homeolog): implicated via orthology, IEA based on NFU1 (Hsa)
- nfu1.S (NFU1 iron-sulfur cluster scaffold S homeolog): implicated via orthology, IEA based on NFU1 (Hsa)

Disease: hereditary spastic paraplegia 93
A hereditary spastic paraplegia that has material basis in homozygous or compound heterozygous mutation in the NFU1 gene on chromosome 2p13.
Identifier: DOID:0070645
Synonyms: autosomal recessive spastic paraplegia 93; SPG93
Parent terms: is a autosomal recessive disease; is a hereditary spastic paraplegia
